Organism: Caenorhabditis elegans
Source: WormBase anatomy annotations

Genes expressed here (4):
- egl-18 (Putative transcription factor egl-18): WBPaper00004833
- elt-6 (Transcription factor elt-6): WBPaper00040986; WBPaper00004833
- hcp-3 (Histone H3-like centromeric protein hcp-3): uncertain, WBPaper00005281
- nhr-2 (Nuclear hormone receptor family member nhr-2): uncertain, WBPaper00002779

Genes expressed here: WBPaper00040986 (7):
cdc-5L, ceh-21, eor-1, lin-26, nfyb-1, saeg-2, zip-8

Genes expressed here: enriched, WBPaper00061340 (299):
acs-2, agr-1, AH9.3, air-1, air-2, aqp-6, asp-4, ast-1, atg-10, bath-38, bmk-1, brc-1, brd-1, C02B8.1, C03B8.2, C03B8.3, C04A11.2, C06E7.4, C08F1.10, C09G4.4, C16C4.18, C23H4.6, C24F3.2, C27A7.5, C32B5.18,
C32B5.6, C39E9.12, C40A11.4, C43D7.8, C45B11.9, C50F4.6, cank-26, capg-2, cav-1, ccep-97, cdc-25.1, cdh-12, cdk-1, cdl-1, cdt-1, ceh-32, ceh-8, ces-2, chaf-2, chat-1, cks-1, clec-214, clec-266, coel-1, coh-1,
cpf-1, crim-1, csa-1, csc-1, ctf-8, cutl-16, cutl-20, cutl-29, cyb-1, cyd-1, cyp-44A1, dex-1, div-1, dlc-3, dyf-7, E01G4.5, E02C12.11, ect-2, efl-3, egl-1, egl-43, elof-1, enu-3.1, epg-8, erh-2,
F02E9.3, F09E5.7, F19G12.1, F19G12.3, F21D9.11, F22E5.20, F26A1.1, F26A3.1, F26F4.8, F28H6.8, F31B12.4, F33H2.3, F37A4.2, F40F4.7, F43C11.6, F45E4.6, F53H1.4, F54E7.9, F58D2.3, fbxb-10, fbxb-100, fbxb-105, fbxb-111, fbxb-18, fbxb-37,
fbxb-42, fbxb-43, fbxb-44, fbxb-45, fbxb-50, fbxb-51, fbxb-54, fbxb-66, fbxb-70, fbxb-74, fbxb-85, fbxc-18, fbxl-2, fbxo-11.2, fipr-26, flh-3, frm-2, frm-4, frpr-21, fzy-1, gcna-1, gkow-1, gmn-1, gogo-1, gon-4,
gpr-1, hasp-1, hcp-1, hcp-2, hil-2, hil-3, him-1, his-24, his-60, hlh-14, hlh-3, hmg-1.1, hmg-6, htz-1, hyls-1, icln-1, icp-1, igcm-1, igcm-3, igcm-4, ins-2, ins-3, isw-1, JC8.4, K02B12.2,
K07F5.16, K08F4.3, kbp-2, kbp-3, kbp-4, klp-19, kmo-2, knl-2, lelo-3, lin-17, lin-35, lin-53, lipl-7, lsm-5, M01D1.12, M03B6.4, M110.9, M117.3, mans-2, mcm-4, mcm-7, mdss-1, mdt-18, mdt-20, mdt-30,
mel-28, mes-4, mis-12, mix-1, mrp-6, nasp-1, ncam-1, ncbp-1, ndc-80, nop-1, npp-16, nyn-2, orc-1, orc-4, orc-5, pcaf-1, pcn-1, pid-3, pif-1, plrg-1, pold-2, pole-4, pri-1, pri-2, R04A9.9,
R13A5.11, rab-10, rabr-1, rad-54.L2, rae-1, rfc-3, rgs-1, rnp-3, rol-8, rpb-3, rsa-1, rsa-2, sart-3, sas-4, sas-5, sas-7, sdc-3, sdz-10, sdz-11, sdz-4, sdz-9, set-1, sgo-1, shc-2, ska-3,
skpt-1, skr-21, smc-4, smrn-1, smu-2, snpc-1.1, sox-2, spd-2, spe-57, spig-12, srg-2, srh-145, sss-1, sws-1, swsn-2.2, swsn-9, sysm-1, T01G5.8, T02C1.2, T05B4.13, T16A1.10, T19B4.5, T22C8.3, T23F6.3, T27A1.2,
tbb-4, toe-2, tofu-6, top-2, tost-1, tpxl-1, ttc-4, ttc-5, ugt-50, uig-1, unc-129, unc-39, unc-59, unc-61, unc-84, unc-85, ung-1, vps-51, W01A11.7, W04A8.1, wapl-1, wdr-5.3, wee-1.3, Y106G6H.16, Y17D7C.1,
Y17D7C.6, Y23H5A.2, Y27F2A.8, Y37E11AL.3, Y43F4B.10, Y45G5AM.7, Y47G6A.15, Y47G6A.31, Y50E8A.5, Y53F4B.9, Y58A7A.5, Y64G10A.7, Y69A2AR.28, Y71F9AL.6, Y75B8A.18, ZC21.10, zhit-1, ZK1127.12, ZK1127.3, ZK355.2, ZK512.1, ZK930.6, ZK973.8, zyg-1

Structure: ABalappppa
embryonic cell
Identifier: WBbt:0006133
Parent terms: is a embryonic cell
